# GCCGUGC

Organism: Gallus gallus
Source: miEAA, miRBase Seed family mature

microRNAs (1):
- gga-miR-6564-5p
